NADP+ binding (GO:0070401)
Mus musculus, miEAA, GO Annotations indirect mature

microRNAs (1):
mmu-miR-325-3p
